SREBF1 (Homo sapiens): relations recorded in curated interaction databases

SREBF1 interacts with AR (BioGRID) [PMID 18245227]; ASB14 (BioGRID) [PMID 33961781]; ATF2 (BIND) [PMID 15546613]; ATM (BioGRID) [PMID 20534441]; ATXN1 (IntAct/BioGRID/HPRD) [PMID 16713569, 32814053]; ATXN1L (BioGRID) [PMID 16713569]; BCL6 (BIND) [PMID 15531890, 15577913]; C3orf52 (BioGRID) [PMID 33961781]; CCNB1 (BioGRID) [PMID 16880739]; CDK1 (BioGRID) [PMID 16880739]; CDK8 (IntAct/DIP/BioGRID) [PMID 11834832, 16799563]; CHRNA7 (BioGRID) [PMID 33961781]; CREB1 (DIP) [PMID 18385733]; CREBBP (IntAct/DIP/BioGRID/HPRD) [PMID 8918891, 9651391, 9765204, 10235267, 16799563]; CTNNB1 (BIND) [PMID 15304487]; DNAH12 (BioGRID) [PMID 33961781]; E2F1 (BIND) [PMID 10766737, 11799066, 11799067]; E2F2 (BIND) [PMID 10766737]; E2F3 (BIND) [PMID 10766737]; E2F4 (BIND) [PMID 10766737, 11799066, 11799067, 15525513, 15782160]; EGF (BioGRID) [PMID 19727227]; EP300 (BioGRID) [PMID 10235267, 12640139, 14615581, 20534441, 20817729]; ERLIN2 (BioGRID) [PMID 24217618]; ESR1 (BIND/HPRD) [PMID 12021179, 15304487]; ESR2 (HPRD) [PMID 12021179].
SREBF1 interacts with ETS2 (BIND) [PMID 12637547]; FBXW7 (BIND/BioGRID) [PMID 16054087, 16825193, 19126544, 24298052, 26759235, 27579997 and 1 more]; GCN1 (BioGRID) [PMID 20534441]; GOLM1 (BioGRID) [PMID 29097707]; GSK3B (BIND/BioGRID) [PMID 16054087, 16825193, 19126544]; H4C1 (BioGRID) [PMID 30804502]; H4C11 (BioGRID) [PMID 30804502]; H4C12 (BioGRID) [PMID 30804502]; H4C13 (BioGRID) [PMID 30804502]; H4C14 (BioGRID) [PMID 30804502]; H4C15 (BioGRID) [PMID 30804502]; H4C16 (BioGRID) [PMID 30804502]; H4C2 (BioGRID) [PMID 30804502]; H4C3 (BioGRID) [PMID 30804502]; H4C4 (BioGRID) [PMID 30804502]; H4C5 (BioGRID) [PMID 30804502]; H4C6 (BioGRID) [PMID 30804502]; H4C8 (BioGRID) [PMID 30804502]; H4C9 (BioGRID) [PMID 30804502]; HNF4A (BioGRID) [PMID 17636037, 20817729]; HSP90AA1 (BioGRID) [PMID 22939624]; HSP90AB1 (IntAct) [PMID 22939624]; HTT (IntAct) [PMID 32814053]; ID2 (BioGRID) [PMID 10585876, 18796641]; ID3 (BioGRID/HPRD) [PMID 10585876, 18796641].
SREBF1 interacts with INSIG1 (BioGRID) [PMID 12242332]; INSIG2 (BioGRID) [PMID 12242332]; INSRR (BioGRID) [PMID 33961781]; JUN (BIND) [PMID 15546613]; KAT2A (BioGRID) [PMID 20534441]; KCNG4 (BioGRID) [PMID 33961781]; KLF13 (BioGRID) [PMID 16303770]; KLF5 (BioGRID) [PMID 18774944]; LMNA (BioGRID/HPRD) [PMID 11929849, 19727227]; MAPK1 (BioGRID/HPRD) [PMID 10627507, 10915800]; MAPK3 (BioGRID/HPRD) [PMID 10627507, 10915800]; MAX (BIND) [PMID 12808131]; MBD2 (BIND) [PMID 14633992]; MDM2 (BioGRID) [PMID 32332706]; MECOM (BioGRID) [PMID 23858473]; MED1 (IntAct/DIP/BioGRID) [PMID 10235267, 16799563]; MED12 (BioGRID) [PMID 10235267, 11834832, 16799563]; MED13 (BioGRID) [PMID 10235267, 11834832, 16799563]; MED14 (BioGRID) [PMID 10235267, 11834832, 16799563]; MED15 (IntAct/DIP/BioGRID) [PMID 10235267, 11834832, 16799563, 18385733, 20534441]; MED17 (BioGRID) [PMID 11834832, 16799563]; MED21 (BioGRID) [PMID 11834832]; MED23 (BioGRID) [PMID 10235267, 11834832, 16799563]; MED24 (BioGRID) [PMID 10235267, 11834832, 16799563]; MED25 (BioGRID) [PMID 11834832, 16799563].
SREBF1 interacts with MED26 (BioGRID) [PMID 10235267, 11834832, 16799563]; MED6 (IntAct/DIP/BioGRID) [PMID 10235267, 11834832, 16799563]; MED7 (BioGRID) [PMID 10235267, 11834832]; MEN1 (IntAct) [PMID 25962847]; MTNR1B (IntAct/BioGRID) [PMID 26514267]; MYB (DIP) [PMID 18385733]; NCOA3 (BIND) [PMID 15788656]; NCOR1 (BIND) [PMID 15531890, 15788656]; NCOR2 (BIND) [PMID 15531890]; NR0B1 (BioGRID/HPRD) [PMID 11713202]; NR5A2 (BioGRID) [PMID 17283069]; OSBP (BioGRID) [PMID 33156328]; PIGH (BioGRID) [PMID 33961781]; PLK1 (BioGRID) [PMID 27579997]; POLR2A (BioGRID) [PMID 29033323]; PRKN (BioGRID) [PMID 35256949]; PRMT5 (BioGRID) [PMID 26759235]; PVALB (IntAct/BioGRID) [PMID 28514442, 33961781]; RBL2 (BIND) [PMID 10766737, 15525513, 15861133]; RNF4 (BioGRID) [PMID 29180619]; RPS27A (DIP) [PMID 24139988]; RUVBL2 (BioGRID) [PMID 20534441]; RYBP (IntAct) [PMID 34316702]; SACM1L (BioGRID) [PMID 33156328]; SCAP (BioGRID) [PMID 9242699, 29097707, 33156328, 33961781].
SREBF1 interacts with SIRT1 (IntAct/BioGRID) [PMID 20595232, 20817729]; SMARCD3 (BioGRID/HPRD) [PMID 14701856]; SMURF1 (BioGRID) [PMID 32301540]; SORL1 (IntAct/BioGRID) [PMID 28514442, 33961781]; SP1 (BioGRID/HPRD) [PMID 10224053, 10235267]; SPRING1 (BioGRID) [PMID 32694731]; SRC (BIND) [PMID 15788656]; SREBF2 (BioGRID) [PMID 15798184]; SUMO1 (HPRD) [PMID 12615929]; TADA2B (BioGRID) [PMID 20534441]; TADA3 (BioGRID) [PMID 20534441]; TAF1 (BIND) [PMID 15988478]; TGOLN2 (BioGRID) [PMID 35696571]; TMEM268 (BioGRID) [PMID 33961781]; TMEM9B (BioGRID) [PMID 33961781]; TOP3B (BioGRID) [PMID 35748872]; TP53 (IntAct) [PMID 22265415]; TRIM21 (BioGRID) [PMID 36694250]; TRIM25 (BioGRID) [PMID 29117863]; TRRAP (BioGRID) [PMID 20534441]; TWIST2 (BioGRID/HPRD) [PMID 14654692]; UBA52 (DIP) [PMID 24139988]; UBB (DIP) [PMID 24139988]; UBC (IntAct/DIP) [PMID 24139988]; UBE2I (BioGRID/HPRD) [PMID 12615929].
SREBF1 interacts with USF1 (IntAct/BioGRID) [PMID 19303849]; USP7 (BioGRID) [PMID 33040080]; VAPA (BioGRID) [PMID 33156328]; YY1 (BioGRID/HPRD) [PMID 10224053]; ZBTB7A (BioGRID) [PMID 18682402]; ZBTB7C (BioGRID) [PMID 22331133]; ZNF638 (BioGRID) [PMID 33040080].
SREBF1 is in a complex with PKM (CORUM) [PMID 29514980]; SCAP (CORUM) [PMID 21836065]; SEC23A (CORUM) [PMID 21836065]; SEC24B (CORUM) [PMID 21836065].